Organism: Homo sapiens
Source: Rat Genome Database Pathway Ontology annotations
Evidence codes: EXP inferred from experiment

Genes annotated directly: EXP from PID (14):
- IL5RA (interleukin 5 receptor subunit alpha)
- SDCBP (syndecan binding protein)
- PTPN11 (protein tyrosine phosphatase non-receptor type 11)
- IL5 (interleukin 5)
- PIM1 (Pim-1 proto-oncogene, serine/threonine kinase)
- CSF2RB (colony stimulating factor 2 receptor subunit beta)
- PIK3CA (phosphatidylinositol-4,5-bisphosphate 3-kinase catalytic subunit alpha)
- PIK3R1 (phosphoinositide-3-kinase regulatory subunit 1)
- LYN (LYN proto-oncogene, Src family tyrosine kinase)
- STAT5B (signal transducer and activator of transcription 5B)
- GRB2 (growth factor receptor bound protein 2)
- CISH (cytokine inducible SH2 containing protein)
- JAK2 (Janus kinase 2)
- STAT5A (signal transducer and activator of transcription 5A)

Pathway: interleukin-5 signaling pathway
Interleukin-5 signaling plays important roles in the function of hematopoietic cells.
Identifier: PW:0000969
Synonyms: Il-5 signaling pathway
Parent terms: is a interleukin-3/interleukin-5/GM-CSF mediated signaling pathway
